Childhood Anaplastic Oligodendroglioma
Homo sapiens, Harmonizome dataset DisGeNET Gene-Disease Associations

Link: https://www.disgenet.org/browser/0/1/0/C1332943
Set type: disease
Association: gene-disease associations curated from genetic association studies
Measurement: genetic association by data aggregation from genome-wide association and other genetic association studies

Genes (29):
- APTX (aprataxin)
- BCL2 (BCL2 apoptosis regulator)
- CASP3 (caspase 3)
- CCNO (cyclin O)
- CDKN2A (cyclin dependent kinase inhibitor 2A)
- CHPT1 (choline phosphotransferase 1)
- COX8A (cytochrome c oxidase subunit 8A)
- DHDDS (dehydrodolichyl diphosphate synthase subunit)
- EGFR (epidermal growth factor receptor)
- GFAP (glial fibrillary acidic protein)
- IDH1 (isocitrate dehydrogenase (NADP(+)) 1)
- IDH2 (isocitrate dehydrogenase (NADP(+)) 2)
- IGFBP2 (insulin like growth factor binding protein 2)
- KIT (KIT proto-oncogene, receptor tyrosine kinase)
- MCM6 (minichromosome maintenance complex component 6)
- MDM4 (MDM4 regulator of p53)
- MGMT (O-6-methylguanine-DNA methyltransferase)
- MSH2 (mutS homolog 2)
- MSH6 (mutS homolog 6)
- NOS1 (nitric oxide synthase 1)
- NOS2 (nitric oxide synthase 2)
- PDGFB (platelet derived growth factor subunit B)
- PDGFRA (platelet derived growth factor receptor alpha)
- POLA1 (DNA polymerase alpha 1, catalytic subunit)
- PTEN (phosphatase and tensin homolog)
- SST (somatostatin)
- STMN1 (stathmin 1)
- TCF12 (transcription factor 12)
- TP53 (tumor protein p53)
